Gene set: b4galt5
Organism: Homo sapiens
Source: Harmonizome dataset GeneRIF Biological Term Annotations
Set type: biological term
Association: gene-biological term associations from literature-supported statements describing functions of genes
Measurement: association by literature curation
UDP-Gal:betaGlcNAc beta 1,4- galactosyltransferase, polypeptide 5. This gene is one of seven beta-1,4-galactosyltransferase (beta4GalT) genes. They encode type II membrane-bound glycoproteins that appear to have exclusive specificity for the donor substrate UDP-galactose; all transfer galactose in a beta1,4 linkage to similar acceptor sugars: GlcNAc, Glc, and Xyl. Each beta4GalT has a distinct function in the biosynthesis of different glycoconjugates and saccharide structures. As type II membrane proteins, they have an N-terminal hydrophobic signal sequence that directs the protein to the Golgi apparatus and which then remains uncleaved to function as a transmembrane anchor. By sequence similarity, the beta4GalTs form four groups: beta4GalT1 and beta4GalT2, beta4GalT3 and beta4GalT4, beta4GalT5 and beta4GalT6, and beta4GalT7. The function of the enzyme encoded by this gene is not clear. This gene was previously designated as B4GALT4 but was renamed to B4GALT5. In the literature it is also referred to as beta4GalT2. [provided by RefSeq, Jul 2008] (NCBI Entrez Gene Database, 9334)

Genes (2):
- B4GALT5 (beta-1,4-galactosyltransferase 5)
- B4GALT1 (beta-1,4-galactosyltransferase 1)
